# Vaccinia virus Ankara 23k hypothetical protein

Organism: Homo sapiens
Source: Enrichr library Virus-Host PPI P-HIPSTer 2020
Set type: human proteins that interact, or are predicted to interact, with a virus or viral protein
Resource: http://phipster.org/

Genes (16):
YWHAG YWHAE ESR1 STAT1 SMAD3 YWHAQ YWHAZ GRB2 SRC BAG3 YWHAB SKP1 SIRT1 YWHAH ATM STAT3
